Organism: Sus scrofa
Source: Gene Ontology annotations
Aspect: cellular component
Evidence codes: IBA biological aspect of ancestor; IEA electronic annotation

Genes annotated directly (3):
- INA: is active in, IBA
- NEFL (neurofilament light chain): is active in, IBA; IEA
- NEFM (neurofilament medium chain): is active in, IBA

GO term: postsynaptic intermediate filament cytoskeleton
The intermediate filament cytoskeleton that is part of a postsynapse.
Identifier: GO:0099160
Parent terms: is a intermediate filament cytoskeleton; is a postsynaptic cytoskeleton
